Organism: Homo sapiens
Source: Enrichr library Rummagene signatures
Set type: gene sets mined from supplementary tables of open-access papers
Resource: https://rummagene.com/

Labelled up (26):
AP3B1, AREG, BCL2, BCL2A1, BIRC5, CCNE2, CDH3, CYTH3, DNAAF3, FGF2, FOXO1, GAS1, GPR156, HSPA1B, LDHA, PHF19, PPM1E, PPP1R11, SIRT1, ULBP1, ULBP2, ULBP3, VASN, ZEB2, ZFPM2,
ZNF704

Gene set: PMC8600047-Table4.XLSX-miRNA Up EBV-Subcategory
Study: PMC8600047
